Organism: Mus musculus
Source: miEAA, MNDR precursor

microRNAs (2):
mmu-mir-15a, mmu-mir-16-1

microRNA set: Leukemia chronic lymphatic susceptibility
